Organism: Homo sapiens
Source: Harmonizome dataset DGIdb Drug Targets 2026
Set type: drug
Association: protein-drug associations by data aggregation and curation
Measurement: association by data aggregation

Genes (16):
- NR2E3 (nuclear receptor subfamily 2 group E member 3)
- XBP1 (X-box binding protein 1)
- MDM2 (MDM2 proto-oncogene)
- GPR55 (G protein-coupled receptor 55)
- AGTR1 (angiotensin II receptor type 1)
- RGS4 (regulator of G protein signaling 4)
- HTT (huntingtin)
- GLP1R (glucagon like peptide 1 receptor)
- SMAD3 (SMAD family member 3)
- ATXN2 (ataxin 2)
- ATAD5 (ATPase family AAA domain containing 5)
- IDH1 (isocitrate dehydrogenase (NADP(+)) 1)
- MAPT (microtubule associated protein tau)
- GMNN (geminin DNA replication inhibitor)
- NFE2L2 (NFE2 like bZIP transcription factor 2)
- EHMT2 (euchromatic histone lysine methyltransferase 2)

Set: HELENALIN
A sesquiterpene lactone that is 3,3a,4,4a,7a,8,9,9a-octahydroazuleno[6,5-b]furan-2,5-dione substituted by a hydroxy group at position 4, methyl groups at positions 4a and 8 and a methylidene group at position 3 (the 3aS,4S,4aR,7aR,8R,9aR stereoisomer). (Chemical Entities of Biological Interest Ontology, CHEBI_5635)
Link: https://dgidb.org/results?searchType=drug&searchTerms=HELENALIN
